GO term: double-stranded DNA helicase activity
Species: Rattus norvegicus
Database: Gene Ontology annotations
Description: Catalysis of the reaction: ATP + H2O = ADP + phosphate, in the presence of double-stranded DNA; drives the unwinding of a DNA helix.
Identifier: GO:0036121
Synonyms: double-stranded DNA-dependent ATP-dependent DNA helicase activity; double-stranded DNA-dependent ATPase activity; dsDNA-dependent ATP-dependent DNA helicase activity; dsDNA-dependent ATPase activity
Parent terms: is a DNA helicase activity
Aspect: molecular function
Evidence codes: IDA direct assay; IEA electronic annotation; ISO sequence orthology; ISS sequence or structural similarity

Genes annotated directly (4):
- Anxa1 (annexin A1): enables, IDA PMID:20655937
- Ighmbp2 (immunoglobulin mu DNA binding protein 2): enables, ISS; ISO
- Recql (RecQ like helicase): enables, ISS; ISO
- Upf1 (UPF1, RNA helicase and ATPase): enables, IEA; ISO
